uracil import across plasma membrane
Schizosaccharomyces pombe, Gene Ontology annotations

The directed movement of uracil from outside of a cell, across the plasma membrane and into the cytosol.

Identifier: GO:0098721
Synonyms: uracil import into cell
Parent terms: is a import across plasma membrane; is a uracil transmembrane transport
Aspect: biological process
Evidence codes: IBA biological aspect of ancestor; IGI genetic interaction; IMP mutant phenotype; ISO sequence orthology

Genes annotated directly (2):
- SPOM_SPAC29B12.14C (purine transporter): involved in, ISO; IBA
- fur4 (plasma membrane uracil transmembrane transporter): involved in, IMP PMID:26536126; IGI with ura4 PMID:6765174; IBA
